Organism: Danio rerio
Source: Alliance of Genome Resources disease annotations
Evidence codes: IEA electronic annotation

Associated genes (1):
- pcna (proliferating cell nuclear antigen): implicated via orthology, IEA based on PCNA (Hsa)

Disease: ataxia-telangiectasia-like disorder 2
An autosomal recessive cerebellar ataxia that is characterized by developmental delay, ataxia, and sensorineural hearing loss and that has material basis in homozygous mutation in the PCNA gene on chromosome 20p12.
Identifier: DOID:0081385
Synonyms: ATLD2; PCNA-related condition; PCNA-related progressive neurodegenerative photosensitivity syndrome
Parent terms: is a Ataxia Telangiectasia Like Disorder
